GO0035988 chondrocyte proliferation
Homo sapiens, miEAA, miRWalk GO mature

microRNAs (25):
hsa-let-7a-5p, hsa-let-7b, hsa-let-7b-5p, hsa-let-7c, hsa-let-7c-5p, hsa-let-7d-5p, hsa-let-7e, hsa-let-7e-5p, hsa-let-7f-5p, hsa-let-7g, hsa-let-7g-5p, hsa-miR-100-5p, hsa-miR-125b-5p, hsa-miR-185-5p, hsa-miR-204-5p, hsa-miR-21-5p, hsa-miR-26a-5p, hsa-miR-26b-5p, hsa-miR-34a-5p, hsa-miR-34b-3p, hsa-miR-34c-5p, hsa-miR-370-3p, hsa-miR-760, hsa-miR-98-5p, hsa-miR-99a-5p
